microRNA set: siRNA binding (GO:0035197)
Species: Mus musculus
Database: miEAA, GO Annotations indirect mature

microRNAs (22):
mmu-miR-149-5p, mmu-miR-669f-3p, mmu-miR-136-5p, mmu-miR-181a-5p, mmu-miR-132-3p, mmu-miR-129-5p, mmu-miR-22-3p, mmu-miR-30e-5p, mmu-miR-7b-5p, mmu-miR-324-3p, mmu-miR-582-5p, mmu-miR-541-5p, mmu-miR-223-3p, mmu-miR-5126, mmu-miR-1892, mmu-miR-466q, mmu-miR-125b-5p, mmu-miR-362-5p, mmu-miR-297a-5p, mmu-miR-340-5p, mmu-miR-124-5p, mmu-miR-5120
